Organism: Homo sapiens
Source: Enrichr library DisGeNET
Set type: genes associated with a disease
Resource: https://www.disgenet.org

Genes (329):
HSPB1, NOTCH3, TP53, HIF1A, KRAS, BMP10, PITX2, SCLC1, ATP6V1C1, TGFA, TFF3, DMP1, CCN3, FUT6, PDGFD, CAVIN3, NOG, FUS, MUC1, GJA1, BMP2, EFNA1, ITGA5, RBMXL1, NTRK3,
RALBP1, RYR1, SHH, GNB3, TNFSF11, PPM1A, TRPV1, SPP1, CSF2, BAP1, BIRC2, ETS1, MMP1, HSD17B6, MTTP, PSCA, AZGP1, RUNX2, GLI2, FOLH1B, TGIF2, LEP, MMRN1, SMAD4, TWIST2,
PTX3, PBRM1, UCP1, BGLAP, SPDYA, MT-CO2, EDN1, RBMY1D, RBMY1A1, ZNF236, RMC1, RAB5A, TRIAP1, GJA8, NR2C2, BMP7, RAI2, SPARC, A2M, CXCL12, MRC2, KLK4, NOX4, ALCAM, SLC4A9,
HSPB2, DPEP1, F13A1, B2M, ANGPT2, HSPB3, TNFRSF11A, NOS3, PRKDC, ZEB2-AS1, ADAMTS1, HOXB7, DLC1, MIR409, MIR210, ADGRE5, DCAF6, MAP2K5, BMP6, PTGES, TCF7, CDKN2A, TNFSF10, ERBB3, GDF15,
ANGPTL2, CNTN1, IFNG, KYAT3, CCL2, XRCC3, CYP19A1, LGALS3, EREG, BACH1, TAB2, CTSK, AKT1, HSD17B10, ADM, ITGA4, KDR, FOLH1, FGFR2, SNAI2, ITGB2, CD44, MSC, FGFR1, APOE,
DDR1, ITGA2, SMAD7, MIR100, TGFBI, IL11, ITK, PIK3CA, EGF, RHOB, SMUG1, SETD2, DCN, CTSB, IBSP, CSTA, TLR4, GPNMB, MIR96, MYB, TOX3, VCAM1, TMPRSS2, SH2B1, CDH11,
ABCC5, IGF1R, FASN, CD24, BTF3P11, CCN2, ITGAL, BRCA2, TNC, NRP1, VCAN, MAP3K7, PCA3, ATP12A, TNFRSF10A, AR, SLC22A3, TMEFF2, EDNRB, MAPK1, ITGAV, FABP4, SETDB1, MMP2, MMP14,
TM7SF2, CXCR4, ENO2, FAS, VAV3, CCN4, SGSM3, EML4, PTEN, CTSD, CTTN, BST2, SDHB, SNAI1, FOXO1, ABCB1, GRP, CD82, PENK, BCL2, CST6, PTH, MIR145, ESR1, NRIP1,
CXCL8, CASR, FN1, NKX2-1, KLF4, PTK2, VDR, SMAD5, EPHB2, ZEB2, SERPINE1, IRF7, CXCR6, MFAP5, CTSL, CXCL14, CFLAR, EGFR, PECAM1, AKR1C3, WNT11, POSTN, EZH2, SOSTDC1, ESR2,
FSD1, HGF, WWTR1, ITGBL1, MIR429, PRDX2, PDYN, MIR192, ICAM1, SELE, TNFRSF6B, AXL, ADAM9, API5, IL6, CASP3, CASP9, TYR, HPSE, MIR106B, CDH1, VEGFA, RAG2, EZR, PROM1,
PLG, MIR34A, SESN2, TNFRSF12A, MAPK7, CCR4, SMURF1, ZEB1, BRMS1, ERBB2, SERPINB5, IL7, L1CAM, SMURF2, PTHLH, NFKB1, MET, ENPP1, TGFB1, NOTCH1, HMOX1, KLK3, CD99, EGR4, CSF1,
TNF, FOXC2, SLC39A6, PPP3CA, P2RX7, MC1R, MMP7, FZD8, DKK1, FSD1L, IGF1, MCL1, CRKL, PTGS2, TGFBR1, MIR141, ARNT, CD83, TOP3A, CCL22, MMP9, VIM, BSG, SOCS1, TG,
PTH1R, TAFAZZIN, ESRRB, MIR203A, STAT3, EDNRA, KLK2, DAG1, DPYSL3, GPX1, SOCS2, CCR5, MMP13, DDR2, PMEPA1, TNFRSF11B, TAT, SOD2, SRF, ABL1, TWIST1, SPDEF, SMAD3, CITED2, SATB1,
SEMA4D, ANGPT1, SRC, MIR33A

Gene list: Secondary malignant neoplasm of bone
